Organism: Macaca mulatta
Source: Gene Ontology annotations
Aspect: biological process
Evidence codes: IBA biological aspect of ancestor; IEA electronic annotation

Genes annotated directly (2):
- VIL1 (villin 1): involved in, IEA
- WASHC5 (WASH complex subunit 5): involved in, IBA

Further genes annotated to more specific terms (27):
AP1AR AP3S2 ARFIP1 ARFIP2 ARPIN BRK1 C15orf38 CARMIL1 CARMIL2 CARMIL3 CORO1A CORO1B CTNNA2 CYFIP1 DNAI3 FCHSD2 GSN HIP1R LOC114672186 LOC720791 NCKAP1 PICK1 SCIN WASF1 WASF2
WASF3 WHAMM

GO term: regulation of actin nucleation
Any process that modulates the frequency, rate or extent of actin nucleation, the initial step in the formation of an actin filament in which actin monomers combine to form a new filament.
Identifier: GO:0051125
Parent terms: is a regulation of actin filament organization
Regulates: regulates actin nucleation
Child terms with annotated genes: regulation of Arp2/3 complex-mediated actin nucleation (20); negative regulation of actin nucleation (8); positive regulation of actin nucleation (10)
